Organism: Bos taurus
Source: Gene Ontology annotations
Aspect: molecular function
Evidence codes: IEA electronic annotation; ISS sequence or structural similarity

Genes annotated directly (2):
- E1BA06: enables, IEA
- HPRT1: enables, ISS; IEA

GO term: guanine phosphoribosyltransferase activity
Catalysis of the reaction: GMP + diphosphate = guanine + 5-phospho-alpha-D-ribose 1-diphosphate.
Identifier: GO:0052657
Parent terms: is a purine phosphoribosyltransferase activity
